BCL11B (BCL11 transcription factor B)
Homo sapiens, ChEA3, GTEx co-expression library

Content: the 300 genes whose expression follows the factor's most closely across GTEx samples

Co-expressed genes (300):
BCL11A, EPHB6, EFNA3, LRIT2, TINCR, KLC3, FGFR3, KCNK7, DLX5, ABHD12B, PKP1, DSC3, FOXN1, POU2F3, RAPGEFL1, RIN1, DSG1, ZNF385A, THEM5, COL17A1, ELOVL4, BPIFC, TFAP2A, LINC01550, CDHR1,
DMKN, CTNNBIP1, PLA2G4F, LGALS7, NKPD1, DEGS1, SPPL3, KRT80, RDH12, POF1B, ACER1, SACK1C, GAN, KRT1, WFDC5, SOX21, KLK7, WNT7B, GJB3, AADACL2, DSC1, IL20RB, ANKRD35, LY6G6C, LIPM,
SERPINA12, LYPD5, TET3, SERPINB5, KRT10, HS3ST6, ABCA12, ADGRF4, GATA3, ZNF750, PERP, POU3F1, SDR9C7, TUFT1, KRTDAP, PNPLA1, NIPAL4, CD1A, RNF227, CLEC2A, FAM110A, TMEM45A, BNIPL, ALOXE3, PARD6G,
SLC39A2, TP63, KLK5, BAIAP2, DSP, SBSN, TMEM254, SERPINB7, TMPRSS13, CASP14, ADGRF2P, LINC00640, PAK6, PLA2G4E, KCTD1, JUP, WNT3, LINC02247, CAPNS2, GJB4, DEGS2, ALOX12B, TRIM29, ETV3, HR,
CERS3, SACK1B, IFFO2, EDDM13, EPHX3, LIPK, VAV3, BICD2, EXPH5, CD207, CYP4F22, NDFIP2, SOX21-AS1, LGALSL, RAB40C, TFAP2C, TLCD3A, HOXC13-AS, TGM5, SACK1G, NECTIN4, KRT77, HOPX, GJB5, CARD14,
LINC01805, TMEM154, LINC01254, UNC93A, CAMSAP3, PSAPL1, BLMH, KRT14, GAL3ST4, MLANA, IL20RA, HRAS, ALDH3B2, PGLYRP3, SDR42E1, IGFL3, DLX3, WNT16, CDSN, SLC46A2, SPTSSB, VANGL2, GLTP, IRF6, KLRF2,
CALML5, CLDN1, WNT4, PKP3, XKRX, AATBC, ASCL2, MYCL, KPLCE, CENPP, IL36RN, TYR, CDX4, CWH43, IGFL2, DCT, NECTIN1, EFNA4, PGLYRP4, LRP4, MINK1, LAMTOR4, FLG, IL36R, LORICRIN,
DLK2, SDC1, GSDMA, CELSR2, ASPRV1, EPHB3, KPRP, ZNF273, XCR1, RNF39, AHNAK2, TOP6BL, LAMB4, MARK2, UGT3A2, TNFRSF18, ARHGEF4, ADCK2, ARAP2, SERPINB12, LYPD6B, ARF5, PPP1R13L, GPR87, TNFRSF19,
KLF5, DGKA, ATP6V1C2, HNRNPA1P33, LINC00511, IL37, ACVR1B, KRT23, RORA, DGCR2, RPS6KB2, TRPM1, CARD18, IL36B, ACAD9, KREMEN2, REEP4, FLG2, PLEKHN1, LRP4-AS1, SYT8, RAB38, STARD5, DAPL1, RARG,
LTB4R, PLA2G2F, COL7A1, LTB4R2, LYPD3, ANKK1, NIPAL1, ELMOD1, CCL27, MLIP-IT1, SP6, TMEM79, EVPL, PGAP2, TCHP, SGPL1, FGF22, ABI1, DACT2, FBXO27, LCE2B, KRT73-AS1, LAD1, KLF4, OVOL1-AS1,
PLA2G4E-AS1, RALBP1, CBX4, CXADR, MPZL3, ZBTB7B, ARSF, IL18, SPTLC3, TRIM35, CPA4, TP53AIP1, GRHL2, ASPHD2, OR5P3, SMAD5-AS1, SLC6A9, KRT2, TNS4, ARHGAP32, INKA1, RDH13, C2CD4D, RASGEF1B, LCE1C,
APCDD1, CLTB, SDR16C5, IPPK, ATP13A5, PYDC1, GSDMC, LINC02560, LINC02570, KLK11, NLRP10, OR5P2, SELENOI, IL17RE, INAVA, LCE1B, MAP3K1, WDR47, SULT2B1, GM2A, KLK8, SLURP1, SLC61A1, VPS26B, SRD5A1
